Organism: Homo sapiens
Source: Harmonizome dataset GO Cellular Component Annotations 2023
Set type: cellular component
Association: gene-cellular component associations from curated gene annotations
Measurement: association by literature curation

Genes (14):
- SEPTIN2 (septin 2)
- SEPTIN10 (septin 10)
- SEPTIN7 (septin 7)
- SEPTIN14 (septin 14)
- SEPTIN3 (septin 3)
- SEPTIN4 (septin 4)
- SEPTIN12 (septin 12)
- TMEM250 (transmembrane protein 250)
- SEPTIN8 (septin 8)
- SEPTIN5 (septin 5)
- SEPTIN1 (septin 1)
- SEPTIN11 (septin 11)
- SEPTIN9 (septin 9)
- SEPTIN6 (septin 6)

Gene list: septin cytoskeleton
The part of the cytoskeleton (the internal framework of a cell) composed of septins and associated proteins. Includes septin cytoskeleton-associated complexes. (Gene Ontology, GO_0032156)
Link: http://amigo.geneontology.org/amigo/term/GO:0032156
